# positive regulation of conjugation with cellular fusion

Organism: Aspergillus nidulans FGSC A4
Source: Gene Ontology annotations
Aspect: biological process
Evidence codes: IEA electronic annotation

Any process that increases the rate or frequency of conjugation with cellular fusion.

Genes annotated directly (3):
- ANIA_03090 (guanine nucleotide-binding protein subunit alpha ganA): involved in, IEA
- ANIA_04670 (protein acdX): involved in, IEA
- ANIA_05973 (serine/threonine protein kinase pkcB): involved in, IEA

Further genes annotated to more specific terms (1):
- ANIA_07030 (phosphatidylinositol-3-phosphate-binding protein BEM1)

Identifier: GO:0031139
Synonyms: up regulation of conjugation with cellular fusion; up-regulation of conjugation with cellular fusion; upregulation of conjugation with cellular fusion
Parent terms: is a regulation of conjugation with cellular fusion; is a positive regulation of reproductive process
Regulates: positively regulates conjugation with cellular fusion
Child terms with annotated genes: positive regulation of mating projection assembly (1)
